Organism: Homo sapiens
Source: ChEA3, GTEx co-expression library
Content: the 300 genes whose expression follows the factor's most closely across GTEx samples

Co-expressed genes (300):
ZIC4, ZIC1, EN2, CBLN1, GABRA6, ZIC2, ZIC5, CNPY1, TIAM1, BARHL2, ZBTB18, CBLN3, CHN2, SHF, PRR35, KCNK9, ALS2, MTCL1, CCDC175, ETV1, GRM4, TMEM266, ZIC3, CRTAM, AKAIN1,
PAX6, VSX1, TRIM67, UNCX, CACNA1A, CAMKK2, FSTL5, MTCL2, MMP24, BARHL1, SLC35F4, KCNC1, PPFIA4, TMEM178A, GABRD, NREP, TLX3, XKR7, GRM1, LINC02010, SRRM4, MYT1, SRRM3, TMEM145, MIR124-1HG,
CAMK4, CKMT1B, GRIK2, ADAM22, NEUROD2, LINC02054, RELN, SLC8A2, STRC, SYT2, KCND2, PKIB, STXBP5L, TMC2, CA10, NPTX1, MAB21L1, DIRAS2, RBFOX3, GRIN2C, ZFYVE28, ZNF521, MICAL2, ZNF702P, GACAT2,
SYT4, ZP2, MEGF11, WSCD2, GLCE, ENO2, SCN2A, ADAM11, OTX2, FAT2, TFAP2E, SLC6A7, GPR137C, NRXN2, TRIM3, NRXN3, CLVS2, RNF112, FGF3, PCDHGC4, PKD1, DAB2IP, DISP2, PCDHA8, BRICD5,
KCNAB3, PRRT2, FGF17, SHISA8, CALN1, VAX2, AMER3, CHD7, OIP5-AS1, TMEM132E, KCTD2, RIT2, GALNT9, LINC00304, CLK4, CDH22, MCF2L, PCLO, PAXIP1, RAB37, OR1F1, RGS11, PHEX-AS1, PPIP5K1, KLHL3,
PAK5, UBAP1L, FAM131C, ELAVL3, CCNP, SH3GL2, ABLIM1, LCN8, CCDC177, ACAP3, CARMIL3, KCNA1, MDGA1, RASGEF1C, CERS5, C20orf204, CADPS2, ZNF382, TLE2, TRIM9, POLB, TUBB4A, LINC01772, VWC2, SKOR1,
PLK5, RIMS1, TNFRSF25, STXBP1, ANK3, IGLON5, ZNF30, SLC22A31, DGCR5, GRIA4, KIAA0087, MORN1, CACNG2, CNTN6, STARD4-AS1, SPTBN4, ABCG4, PTPRR, PRKCZ-AS1, GPR83, HPCAL1, CDH18, HECTD4, MADD, KCNJ3,
PSD3, PCDHA5, CROCCP3, FGF9, KCNK1, PISD, TMEM151B, ATP6V1G2, TRMT9B, POLR3F, IGSF21, RPAP2, VPS53, SRGAP3, NPFFR1, COL13A1, PLEKHD1, EPB41, KRTAP5-AS1, MAPK8IP3, ANKS6, UNC80, TRIM11, SNAP25, SPHKAP,
CDH15, KIAA0513, PCDHA11, GPR158, SCRT2, ADAMTS18, ARVCF, RTN4R, ADAM20P1, CADM3, STRCP1, MAP3K12, PVALEF, KDM4C, SYNGR1, RAB26, CPLX4, NHLH2, PRCD, LRRC74BNL, CELSR3, RUNX1T1, SLC12A5, TRPM3, TRIM46,
IQSEC3, LZTS3, TDRKH-AS1, SFI1, STX1B, C2CD5, YPEL4, PPM1H, LINC02552, RHBDL1, RASGRF1, CXXC5, ZNF157, L1CAM, UBASH3B, GRAMD1B, MAST1, CACNB4, KLC2, TSPAN9, PCBP4, IGDCC3, HTR5A, SAMD14, DHDDS,
ARHGEF33, SS18L1, MKRN2OS, RUFY2, GRID2, GABRB2, FGF20, KCTD8, ZNF549, ATP2B2, TMEM120B, SKI, PTH2, LINC02693, RAB3IP, NMNAT2, GALNT13, CDR2L, CNKSR2, SPOCK1, FAM131B, CRTC1, KCNT1, CPLX2, ZNF337,
OPCML, PCBP3, SSPOP, ACP7, TRANK1, GAS7, TENM1, SYNE1, LDLRAP1, NDUFA6-DT, MATCAP1, PDZD7, BTBD3, TAS2R4, NDRG3, GPR148, SBK1, ADD2, PPP2R5B, SPTAN1, PURG, CDH10, LGALS16, ANKRD18B, CAMK2B

Transcription factor: NEUROD1 (neuronal differentiation 1)
